primary ciliary dyskinesia 21
Drosophila melanogaster, Alliance of Genome Resources disease annotations

A primary ciliary dyskinesia that is characterized by autosomal recessive inheritance with a missing Nexin link, infantile onset of chronic sinopulmonary infections, and has material basis in homozygous mutation in the DRC1 gene on chromosome 2p23.

Identifier: DOID:0110596
Synonyms: CILD21; primary ciliary dyskinesia 21 without situs inversus
Parent terms: is a primary ciliary dyskinesia
Evidence codes: IEA electronic annotation

Associated genes (1):
- CG10958 (uncharacterized protein): implicated via orthology, IEA based on DRC1 (Hsa), Drc1 (Mmu)
